Disease: Pleocytosis
Species: Homo sapiens
Database: DisGeNET, all sources
UMLS: C0151857
Class: Disease or Syndrome

Score 0.3 or more (6):
APC, CSF3R, FLT3, IL1B, KRAS, NRAS

Score 0.1 to 0.3 (3):
CSF2, LAMC2, PRF1

Score below 0.1, mostly text-mined (22):
CXCL13 IL6 ALB CXCL8 CCL5 CACNA1A CD40LG ACE GPT HCRT HLA-DPB1 HLA-DRB1 IFNB1 IL17A CXCL10 ITGAM ITGB2 MAPT MOG MTR CCL2 TNF
